Compound: ANETHOLE TRITHIONE
Species: Homo sapiens
Database: DGIdb

Targets (4):
- AR (androgen receptor): DTC
- NFE2L2 (NFE2 like bZIP transcription factor 2): DTC
- PTPN1 (protein tyrosine phosphatase non-receptor type 1): DTC
- VDR (vitamin D receptor): DTC
